Organism: Arabidopsis thaliana
Source: Gene Ontology annotations
Aspect: biological process
Evidence codes: IGI genetic interaction

Genes annotated directly (2):
- FMA (basic helix-loop-helix (bHLH) DNA-binding superfamily protein): involved in, IGI with RBR1 PMID:25303364
- RBR1 (retinoblastoma-related 1): involved in, IGI with FMA PMID:25303364

GO term: guard cell fate commitment
The process in which the developmental fate of a cell becomes restricted such that it will develop into a stomatal guard cell. Guard cells are located in the leaf epidermis and pairwise surround stomatal pores, which allow CO2 influx for photosynthetic carbon fixation and water loss via transpiration to the atmosphere.
Identifier: GO:0010377
Parent terms: is a cell fate commitment; part of guard cell differentiation
